Gene list: PROTON-TRANSPORTING V-TYPE ATPASE COMPLEX
Species: Homo sapiens
Database: Enrichr library CM4AI U2OS Protein Localization Assemblies
Set type: subunits of a protein complex or assembly
Resource: https://cm4ai.org/

Genes (13):
- ALCAM (activated leukocyte cell adhesion molecule)
- ATP11B (ATPase phospholipid transporting 11B (putative))
- ATP6V0A2 (ATPase H+ transporting V0 subunit a2)
- ATP6V0A4 (ATPase H+ transporting V0 subunit a4)
- ATP6V0C (ATPase H+ transporting V0 subunit c)
- ATP6V0D2 (ATPase H+ transporting V0 subunit d2)
- ATP6V1A (ATPase H+ transporting V1 subunit A)
- ATP6V1D (ATPase H+ transporting V1 subunit D)
- KEAP1 (kelch like ECH associated protein 1)
- SLC2A3 (solute carrier family 2 member 3)
- UBL4A (ubiquitin like 4A)
- VMA22 (vacuolar ATPase assembly factor VMA22)
- WDR7 (WD repeat domain 7)
